# Regulation of Biosynthetic Process (GO:0009889)

Organism: Homo sapiens
Source: Enrichr library GO Biological Process 2026
Set type: genes annotated to a Gene Ontology biological process
Resource: http://www.geneontology.org/

Genes (24):
- FFAR3 (free fatty acid receptor 3)
- NOS1AP (nitric oxide synthase 1 adaptor protein)
- HVCN1 (hydrogen voltage gated channel 1)
- GCHFR (GTP cyclohydrolase I feedback regulator)
- LRRC58 (leucine rich repeat containing 58)
- PCK1 (phosphoenolpyruvate carboxykinase 1)
- CD47 (CD47 molecule)
- SPHK2 (sphingosine kinase 2)
- SLC25A33 (solute carrier family 25 member 33)
- PIKFYVE (phosphoinositide kinase, FYVE-type zinc finger containing)
- SNCA (synuclein alpha)
- MID1IP1 (MID1 interacting protein 1)
- CCN6 (cellular communication network factor 6)
- ALOX5 (arachidonate 5-lipoxygenase)
- SIRPA (signal regulatory protein alpha)
- NOSIP (nitric oxide synthase interacting protein)
- JAK2 (Janus kinase 2)
- UCP1 (uncoupling protein 1)
- STC2 (stanniocalcin 2)
- RAC1 (Rac family small GTPase 1)
- THRSP (thyroid hormone responsive)
- CX3CR1 (C-X3-C motif chemokine receptor 1)
- SIRT5 (sirtuin 5)
- ALDH2 (aldehyde dehydrogenase 2 family member)
